Structure: lobula layer 4
Species: Drosophila melanogaster
Database: Alliance of Genome Resources curated wild-type expression
Description: Layer of the lobula that is fourth-most from the second optic chiasm. It contains the terminals of the translobula plate Tlp 2, 3, 4 and 5 neurons.
Identifier: FBbt:00003856
Synonyms: lobula layer Lo4
Parent terms: is a lobula layer

Genes expressed here (2):
- ChAT (Choline acetyltransferase): (adult stage, immunohistochemistry) PMID:10441750
- ort (ora transientless): (adult stage, in situ reporter) PMID:24507194
